Organism: Mus musculus
Source: TransmiR v3, ChIP-seq

Level 1: binding at a predicted promoter (9):
- mmu-mir-135a-1
- mmu-mir-101c
- mmu-mir-23b
- mmu-mir-24-1
- mmu-mir-9b-1
- mmu-mir-6236
- mmu-mir-7a-2
- mmu-mir-1897
- mmu-mir-27b

Transcription factor: Emx2 (empty spiracles homeobox 2)
